Organism: Homo sapiens
Source: miEAA, NPInter mature

microRNAs (18):
hsa-miR-122-3p, hsa-miR-129-2-3p, hsa-miR-134-5p, hsa-miR-219a-1-3p, hsa-miR-3065-3p, hsa-miR-3118, hsa-miR-3121-3p, hsa-miR-3148, hsa-miR-3164, hsa-miR-376a-3p, hsa-miR-376b-3p, hsa-miR-4307, hsa-miR-4316, hsa-miR-548c-3p, hsa-miR-574-3p, hsa-miR-633, hsa-miR-7-1-3p, hsa-miR-7-2-3p

microRNA set: HDAC5
